Pathway: Alendronate Action Pathway
Species: Rattus norvegicus
Database: PathWhiz, Enrichment Map gene sets
Identifier: PW000137
Note: members projected from human orthologs

Genes (19):
Acat2, Cyp51, Dhcr24, Ebp, Fdft1, Fdps, Ggps1, Hmgcr, Hsd17b7, Idi1, Lipa, Lss, Msmo1, Mvd, Pmvk, Sc5d, Soat1, Sqle, Tm7sf2
